Leptothrix cholodnii SP-6: curated Gene Ontology annotations
Source: UniProt-GOA
Evidence codes: ISS sequence or structural similarity

glycerol metabolic process (biological process, GO:0006071)
- glpK (Glycerol kinase): involved in, ISS

glycerol kinase activity (molecular function, GO:0004370)
- glpK: enables, ISS

transaldolase activity (molecular function, GO:0004801)
- tal (Transaldolase): enables, ISS
